# normal pressure hydrocephalus

Organism: Rattus norvegicus
Source: Rat Genome Database disease ontology annotations
Evidence codes: ISO sequence orthology; ISS sequence or structural similarity

A communicating hydrocephalus characterized by normal cerebrospinal fluid pressure, gait instability, cognitive decline, and impaired bladder control. Onset is usually in late adulthood.

Genes annotated directly (4):
- Ak9 (adenylate kinase 9): ISS from MouseDO
- Cfap43 (cilia and flagella associated protein 43): ISO from CTD; ISO from ClinVar PMID:25741868; ISS from MouseDO
- Cwh43 (cell wall biogenesis 43 C-terminal homolog): ISS from MouseDO
- Pmpca (peptidase, mitochondrial processing subunit alpha): ISO from ClinVar

Identifier: DOID:1572
Synonyms: Hakim's syndrome; Hakim syndrome; low pressure hydrocephalus; NPH; NPH (normal pressure hydrocephalus)
Parent terms: is a hydrocephalus; is a communicating hydrocephalus
Child terms with annotated genes: normal pressure hydrocephalus 1 (1)
